GO term: positive regulation of synaptic assembly at neuromuscular junction
Species: Gallus gallus
Database: Gene Ontology annotations
Description: Any process that activates or increases the frequency, rate or extent of synaptic assembly at neuromuscular junction.
Identifier: GO:0045887
Synonyms: up regulation of synaptic growth at neuromuscular junction; up-regulation of synaptic growth at neuromuscular junction; upregulation of synaptic growth at neuromuscular junction
Parent terms: is a regulation of synaptic assembly at neuromuscular junction; is a positive regulation of developmental growth; is a positive regulation of synapse assembly; is a positive regulation of neuromuscular junction development
Regulates: positively regulates synaptic assembly at neuromuscular junction
Aspect: biological process
Evidence codes: ISS sequence or structural similarity

Genes annotated directly (1):
- AGRN (agrin): involved in, ISS
